GO term: negative regulation of microglial cell activation
Species: Macaca mulatta
Database: Gene Ontology annotations
Description: Any process that stops, prevents or reduces the frequency, rate or extent of microglial cell activation.
Identifier: GO:1903979
Synonyms: down regulation of microglial cell activation; down-regulation of microglial cell activation; downregulation of microglial cell activation
Parent terms: is a negative regulation of macrophage activation; is a negative regulation of neuroinflammatory response; is a regulation of microglial cell activation
Regulates: negatively regulates microglial cell activation
Aspect: biological process
Evidence codes: IBA biological aspect of ancestor; IEA electronic annotation

Genes annotated directly (2):
- TAFA3 (TAFA chemokine like family member 3): involved in, IBA
- CST7 (cystatin F): involved in, IBA

Genes annotated directly: involved in, IEA (4):
NR1D1, SYT11, LDLR, GRN
